# BL2703 (RP6-213H19.1)

Organism: Homo sapiens
Source: Harmonizome dataset NURSA Protein Complexes
Set type: protein complex
Association: protein-protein complex associations by identification of protein in complex recovered using IP-MS
Measurement: protein complex by immuno-precipitation followed by mass spectrometry

Genes (76):
- AHNAK (AHNAK nucleoprotein)
- CAMSAP2 (calmodulin regulated spectrin associated protein family member 2)
- CCAR1 (cell division cycle and apoptosis regulator 1)
- CSTA (cystatin A)
- CTTNBP2NL (CTTNBP2 N-terminal like)
- DCD (dermcidin)
- DDB1 (damage specific DNA binding protein 1)
- DIAPH1 (diaphanous related formin 1)
- DSG1 (desmoglein 1)
- DSP (desmoplakin)
- DYNC1H1 (dynein cytoplasmic 1 heavy chain 1)
- DYNLL1 (dynein light chain LC8-type 1)
- DYNLL2 (dynein light chain LC8-type 2)
- ELOC (elongin C)
- EPRS1 (glutamyl-prolyl-tRNA synthetase 1)
- FGFR1OP2 (FGFR1 oncogene partner 2)
- FLNA (filamin A)
- FRYL (FRY like transcription coactivator)
- GTF2I (general transcription factor IIi)
- H2BC10 (H2B clustered histone 10)
- HNRNPM (heterogeneous nuclear ribonucleoprotein M)
- HNRNPU (heterogeneous nuclear ribonucleoprotein U)
- HSPA1B (heat shock protein family A (Hsp70) member 1B)
- HSPA5 (heat shock protein family A (Hsp70) member 5)
- HSPA8 (heat shock protein family A (Hsp70) member 8)
- IRF2BP2 (interferon regulatory factor 2 binding protein 2)
- KIF23 (kinesin family member 23)
- KIFC1 (kinesin family member C1)
- LARP1 (La ribonucleoprotein 1, translational regulator)
- LARP1B (La ribonucleoprotein 1B)
- LMNA (lamin A/C)
- MATR3 (matrin 3)
- MDC1 (mediator of DNA damage checkpoint 1)
- MKI67 (marker of proliferation Ki-67)
- MOB4 (MOB family member 4, phocein)
- NDRG1 (N-myc downstream regulated 1)
- NOLC1 (nucleolar and coiled-body phosphoprotein 1)
- NPM1 (nucleophosmin 1)
- NUMA1 (nuclear mitotic apparatus protein 1)
- OSBPL3 (oxysterol binding protein like 3)
- PDCD10 (programmed cell death 10)
- POLR1A (RNA polymerase I subunit A)
- POLR1B (RNA polymerase I subunit B)
- POLR1G (RNA polymerase I subunit G)
- PPP2CA (protein phosphatase 2 catalytic subunit alpha)
- PPP2R1A (protein phosphatase 2 scaffold subunit Aalpha)
- PPP2R1B (protein phosphatase 2 scaffold subunit Abeta)
- PPP4C (protein phosphatase 4 catalytic subunit)
- PTS (6-pyruvoyltetrahydropterin synthase)
- RANBP2 (RAN binding protein 2)
- RBM39 (RNA binding motif protein 39)
- RIF1 (replication timing regulatory factor 1)
- RPL23A (ribosomal protein L23a)
- RPS27A (ribosomal protein S27a)
- SFPQ (splicing factor proline and glutamine rich)
- SH3GL1 (SH3 domain containing GRB2 like 1, endophilin A2)
- SIN3A (SIN3 transcription regulator family member A)
- SLMAP (sarcolemma associated protein)
- SMARCC2 (SWI/SNF related BAF chromatin remodeling complex subunit C2)
- SNRNP200 (small nuclear ribonucleoprotein U5 subunit 200)
- SPTAN1 (spectrin alpha, non-erythrocytic 1)
- STK24 (serine/threonine kinase 24)
- STK25 (serine/threonine kinase 25)
- STRIP1 (striatin interacting protein 1)
- STRIP2 (striatin interacting protein 2)
- STRN (striatin)
- STRN3 (striatin 3)
- STRN4 (striatin 4)
- TCOF1 (treacle ribosome biogenesis factor 1)
- TOP2A (DNA topoisomerase II alpha)
- TOP2B (DNA topoisomerase II beta)
- TPR (translocated promoter region, nuclear basket protein)
- TRRAP (transformation/transcription domain associated protein)
- TUBA3E (tubulin alpha 3e)
- TUBB (tubulin beta class I)
- TUBB4B (tubulin beta 4B class IVb)
